GO term: thymidine phosphorylase activity
Species: Rattus norvegicus
Database: Gene Ontology annotations
Description: Catalysis of the reaction: thymidine + phosphate = thymine + 2-deoxy-D-ribose 1-phosphate.
Identifier: GO:0009032
Parent terms: is a pyrimidine-nucleoside phosphorylase activity
Aspect: molecular function
Evidence codes: IBA biological aspect of ancestor; IEA electronic annotation; ISO sequence orthology

Genes annotated directly (3):
- Tymp (thymidine phosphorylase): enables, IEA; IBA; ISO
- Upp1 (uridine phosphorylase 1): enables, ISO
- Upp2 (uridine phosphorylase 2): enables, IEA; ISO

Shown not to apply (1):
- Upp1 : enables, ISO
